# erythrokeratodermia variabilis et progressiva 1

Organism: Danio rerio
Source: Alliance of Genome Resources disease annotations
Evidence codes: IEA electronic annotation

An erythrokeratodermia variabilis that has material basis in heterozygous, homozygous, or compound heterozygous mutation in GJB3 on 1p34.3.

Associated genes (1):
- gjb3 (gap junction protein beta 3): implicated via orthology, IEA based on GJB3 (Hsa)

Identifier: DOID:0111195
Synonyms: EKVP1
Parent terms: is a erythrokeratodermia variabilis; is a autosomal dominant disease; is a autosomal recessive disease
